Organism: Homo sapiens
Source: SignatureDB (Staudt laboratory)

Genes (54):
ADSL, ADSS2, AKAP10, BAG1, CD164, CDC123, CDK4, CSTF3, CYCS, CYP2B6, DEPDC1, DHX15, DLEU1, DNAJC2, EIF3B, EIF4G1, ENO1, ETNK1, FBL, FBXO45, GLS, GMPS, GNL3, GSPT1, HMGB1, HSP90B1, HSPA9, IMPDH2, MFSD8, MNAT1, NOLC1, NOP2, NOP56, NPM1, NPM3, PHB2, POLD2, PSME3, PUF60, ROCK1, SCARB1, MTREX, SLC38A2, SNW1, SRP72, SRPK1, ST13, TFAM, THOP1, TRAP1, TUBA1A, UCK2, UNG, NSD2

Gene set: MYC RNAI OCILY3
